Gene set: HP_RECURRENT_EAR_INFECTIONS
Species: Homo sapiens
Database: MSigDB 2026.2.Hs, Human Phenotype Ontology
Description: Recurrent ear infections. Increased susceptibility to ear infections as manifested by recurrent episodes of ear infections. [https://orcid.org/0000-0001-5208-3432]
Exact source: HP:0410018

Members (24):
ODC1, RNU2-2, FBN1, DDOST, MBD5, CLPB, DONSON, SP110, ADAMTSL2, TCEAL1, SPTBN1, GFI1, RNU5B-1, FHL1, ALG12, LEP, KNSTRN, FOXP2, ELANE, PIK3CD, UBE2A, TCIRG1, SRP19, LTBP3
